acquired immunodeficiency syndrome; hiv seropositivity
Homo sapiens, Harmonizome dataset GAD Gene-Disease Associations

disease cluster belonging to disease group infection (Genetic Association Database)

Set type: disease
Association: gene-disease associations curated from genetic association studies
Measurement: genetic association by data aggregation from genome-wide association and other genetic association studies

Genes (16):
ABHD16A, BAG6, CCR5, GPANK1, HCP5, HLA-DMA, MICB, NELFE, POLR1H, PRMT6, PRRC2A, PSORS1C1, RXRG, SOX5, TGFBRAP1, TNF
